RPS6KL1 (ribosomal protein S6 kinase like 1)
Homo sapiens, KEA3, ARCHS4.coexp library

Content: genes co-expressed with the kinase across public RNA-seq samples

Co-expressed genes (300):
ABCA9, ABCB9, ACBD7, ACOT11, ADAM32, ADAMTSL3, ADCY2, ADGRD2, ADRB3, AGO3, AKR1B15, ANKLE1, ANKS1B, AP3B2, AP4S1, ARHGDIG, ARHGEF9, ARL10, ASB3, ASPA, ASTN2, ATCAY, ATP10B, ATP9B, ATXN3,
B3GAT1, B4GALNT2, BASP1P1, BCAS4, BEGAIN, BEST1, BLOC1S6, C2CD3, CA5A, CACNA1A, CACNB4, CACNG8, CAPS2, CATSPERG, CCDC122, CCDC125, CCDC144A, CCDC169, CCDC30, CCDC90B, CCN5, CDH8, CDKL5, CELF3, CFAP54,
CFAP69, CFAP92, CLASP2, CLN5, CNKSR3, CPT1C, CSPG4P12, CYB5R5, CYP3A5, CYP46A1, CYSLTR1, DESI1, DGKA, DGKB, DISP2, DLGAP3, DNM1P51, DOC2A, DOC2B, DRC5, EFCAB12, EFCAB6, EFHC1, EPB41L4A, EPHA10,
EPPIN, EYS, FAM131A, FAM169BP, FAM180B, FAM221A, FAM227A, FAM228B, FAM27D1, FAXC, FBXL2, FBXO15, FBXO44, FGF13, FOXI2, FOXL2NB, FRK, FRMPD1, FRRS1L, FSIP2, GABRB2, GADL1, GALR1, GFOD2, GLIPR1L2,
GNRHR2, GPR137C, GRAMD4P3, GSTO2, GTF2IP7, GTF2IRD2, GYG2P1, HCAR1, HECW1, HELB, HEMK1, HINFP, HNRNPA1P54, HSD11B1L, HTN1, HTN3, HTRA4, HYKK, IGFL4, INA, INO80C, INTU, IRAK1BP1, IRGQ, IZUMO2,
KALRN, KASH5, KCNB1, KCNJ5, KCNV1, KIAA1328, KIAA2012, KIF6, KIR3DX1, KLF2P4, KLHL32, KLK9, KRTAP10-10, L3MBTL1, LASP1NB, LHFPL5, LINC02210, LRRC57, LRRC74B, LY6G6E, MAGI2, MAPK10, MAPK8IP2, MAPT, MARCHF3,
MAS1, MBD5, MCF2L2, MGAT4C, MIPOL1, MORN3, MPV17L, MRPS17P1, MTCYBP13, MYCBPAP, MYLK3, MYORG, MYT1L, NCAM1, NEDD4, NEGR1, NFASC, NLRP11, NMNAT2, NOS1, NPAP1, NPFFR1, NTRK3, NXNL2, ODF2L,
OLA1P3, OPA3, OPRD1, OR11A1, OR1AB1P, OR4A45P, OR5BL1P, OR7D2, ORC4, PCDHA4, PCDHGA8, PDE4C, PDZD7, PEAK1, PGBD5, PGM5P2, PKD1L2, PKNOX1, POTEC, POU5F2, PPP1R1C, PPP5D1P, PRDM6, PRR19, PRSS40A,
PSMG4, RAD51D, RASEF, RBFOX3, RD3, RDH16, REXO1L1P, RGR, RILPL1, RIMS2, RNFT2, RPAP2, RPL21P67, RPL23AP35, RPP14, RPS6KA5, RUNDC3A, SAMD14, SCN3B, SEPTIN3, SFXN2, SFXN5, SGSM1, SHANK1, SHC4,
SHISA9, SHISAL2A, SLC14A2, SLC1A6, SLC27A5, SLC2A11, SLC30A3, SLC35E3, SLC7A14, SLC9A7P1, SLFN12L, SPATA2P1, SPATA6L, SPIRE2, SPTLC3, SRCIN1, SRD5A1, SSTR2, STARD9, STK33, STMN4, SULT1B1, SVOP, SYT2, SYT5,
TAC4, TCAF2, TCF23, TEX9, TFAP4, TIGD1, TLCD3B, TMEM130, TMEM178B, TMEM182, TMEM192, TMEM212, TMEM266, TOGARAM2, TPH2, TREML2, TRIM72, TRIM73, TRMT9B, TSLIG3C, TSPAN10, TTC7B, UNC80, USHBP1, VPS53,
WDPCP, WTIP, XKR4, ZBTB8A, ZBTB8B, ZDHHC15, ZNF26, ZNF37BP, ZNF382, ZNF383, ZNF445, ZNF471, ZNF519, ZNF556, ZNF562, ZNF670-ZNF695, ZNF674, ZNF713, ZNF774, ZNF785, ZNF793, ZNF8, ZNF835, ZNF891, ZSCAN30
